monocarboxylic acid transmembrane transporter activity
Homo sapiens, Harmonizome dataset GO Molecular Function Annotations 2015

Catalysis of the transfer of monocarboxylic acids from one side of the membrane to the other. A monocarboxylic acid is an organic acid with one COOH group. (Gene Ontology, GO_0008028)

Link: http://amigo.geneontology.org/amigo/term/GO:0008028
Set type: molecular function

Genes (34):
- ABCB11 (ATP binding cassette subfamily B member 11)
- AKR1C4 (aldo-keto reductase family 1 member C4)
- MPC1 (mitochondrial pyruvate carrier 1)
- MPC2 (mitochondrial pyruvate carrier 2)
- SLC10A1 (solute carrier family 10 member 1)
- SLC10A2 (solute carrier family 10 member 2)
- SLC10A3 (solute carrier family 10 member 3)
- SLC10A4 (solute carrier family 10 member 4)
- SLC10A5 (solute carrier family 10 member 5)
- SLC10A6 (solute carrier family 10 member 6)
- SLC16A1 (solute carrier family 16 member 1)
- SLC16A11 (solute carrier family 16 member 11)
- SLC16A12 (solute carrier family 16 member 12)
- SLC16A13 (solute carrier family 16 member 13)
- SLC16A14 (solute carrier family 16 member 14)
- SLC16A2 (solute carrier family 16 member 2)
- SLC16A3 (solute carrier family 16 member 3)
- SLC16A4 (solute carrier family 16 member 4)
- SLC16A5 (solute carrier family 16 member 5)
- SLC16A6 (solute carrier family 16 member 6)
- SLC16A7 (solute carrier family 16 member 7)
- SLC16A8 (solute carrier family 16 member 8)
- SLC16A9 (solute carrier family 16 member 9)
- SLC1A4 (solute carrier family 1 member 4)
- SLC22A16 (solute carrier family 22 member 16)
- SLC22A4 (solute carrier family 22 member 4)
- SLC22A5 (solute carrier family 22 member 5)
- SLC26A6 (solute carrier family 26 member 6)
- SLC32A1 (solute carrier family 32 member 1)
- SLC6A1 (solute carrier family 6 member 1)
- SLC6A11 (solute carrier family 6 member 11)
- SLC6A12 (solute carrier family 6 member 12)
- SLC6A13 (solute carrier family 6 member 13)
- SLCO2A1 (solute carrier organic anion transporter family member 2A1)
